DNA-templated transcription termination
Canis lupus familiaris, Gene Ontology annotations

The completion of transcription: the RNA polymerase pauses, the RNA-DNA hybrid dissociates, followed by the release of the RNA polymerase from its DNA template.

Identifier: GO:0006353
Synonyms: DNA-dependent transcription, termination; DNA-templated transcription, termination; termination of DNA-dependent transcription; termination of transcription, DNA-dependent
Parent terms: is a RNA biosynthetic process; part of DNA-templated transcription
Child terms with annotated genes: termination of RNA polymerase I transcription (3); termination of RNA polymerase II transcription (10); termination of RNA polymerase III transcription (11); termination of mitochondrial transcription (2)
Aspect: biological process
Evidence codes: IEA electronic annotation; ISS sequence or structural similarity

Genes annotated directly (1):
- SMN (survival motor neuron): involved in, ISS

Genes annotated directly: involved in, IEA (4):
- MTERF1 (mitochondrial transcription termination factor 1)
- PRMT5 (protein arginine methyltransferase 5)
- SETX (senataxin)
- TTF2 (transcription termination factor 2)

Further genes annotated to more specific terms (24):
POLR1H, POLR1C, A0A8I3PWM5, PCF11, POLR3K, MAZ, POLR3B, POLR3F, POLR3E, POLR3C, A0A8I3NJH8, POLR3A, POLR2H, POLR2A, POLR3D, MED18, XRN2, A0A8I3PB68, POLR2L, MTERF2, TTF1, SCAF8, POLR2E, CAVIN1
